CDC-like kinase 2 (CLK2)
Therapeutic Target Database, patented-recorded target

Gene: CLK2
Synonyms: Dual specificity protein kinase CLK2
Class: Kinase
EC number: EC 2.7.12.1
Function: Phosphorylates serine- and arginine-rich (SR) proteins of the spliceosomal complex. May be a constituent of a network of regulatory mechanisms that enable SR proteins to control RNA splicing and can cause redistribution of SR proteins from speckles to a diffuse nucleoplasmic distribution. Acts as a suppressor of hepatic gluconeogenesis and glucose output by repressing PPARGC1A transcriptional activity on gluconeogenic genes via its phosphorylation. Phosphorylates PPP2R5B thereby stimulating the assembly of PP2A phosphatase with the PPP2R5B-AKT1 complex leading to dephosphorylation of AKT1. Phosphorylates: PTPN1, SRSF1 and SRSF3. Regulates the alternative splicing of tissue factor (F3) pre-mRNA in endothelial cells. Dual specificity kinase acting on both serine/threonine and tyrosine-containing substrates.

Drugs by highest clinical status
Patented: TG003 (inhibitor)
Investigative: ML315 (inhibitor); PMID23642479C17 (inhibitor)
